Organism: Homo sapiens
Source: ChEA3 tissue library, other lower GI
Content: genes co-expressed with the factor in samples of this tissue

Co-expressed genes (300):
APOD, BRINP1, EVA1C, LMCD1, ADISSP, CFD, KLK8, APOC1, HAND2, PTN, SERPINF1, S100A3, STAR, EMP3, S100A6, S100A4, FXYD1, RP11-231P20.6, SELENOM, FABP5, PROK1, PLAC9, PDLIM2, RPL10, PLPP3,
PPP1R14A, NBEAL1, CARD9, CYP11A1, RBP1, TCEAL3, SLC2A8, TH, KCNK4, PLPP1, NPW, LINC02572, GPBAR1, COX7A1, CATSPERZ, RAB3IL1, HOXA6, ST6GALNAC4, COLEC11, BPIFA2, AC027612.6, RAMP1, TUBB3, WNT4, FKBP11,
CENPO, VAMP5, C2, FNDC4, PLCD1, PTGDS, IFI27L2, CLEC3B, GP1BB, TCF7L2, IL15RA, POLR1H, TSPAN4, RGS16, ACVRL1, LAG3, RPS8, RPL37A, CDIP1, CCDC184, FCGR2A, GASK1A, PDLIM4, APBB1, TGFB1I1,
CAVIN3, HAAO, TMEM256-PLSCR3, IGFBP6, RARRES2, RPRM, ABCC8, GFM1, DNAJC18, MAP7D3, HOXD11, FAM20A, FXYD5, NIFK, A1BG, GPX7, PINLYP, PRSS21, C1QTNF1, PROCR, RIN1, FAH, EBF1, NR2F1, CCDC85B,
C4B, CES1, POLR1E, TCEAL1, RAB7B, IGFBP2, DTX1, HSPB2-C11orf52, TPTE2P1, C15orf61, UBE2L6, TMEM37, ZC3HC1, CCDC86, KCNAB3, ADRA2C, GALK1, RPL36A, PODNL1, NOB1, RPS15A, PALM, F10, FKBP7, RPLP2,
EXOSC7, RPL22L1, TIMP4, PEMT, LINGO2, CALHM2, GSTM5, PDE4A, AIP, TCEAL4, NKX6-2, APOE, EXOSC5, ROM1, CHRD, OSBPL5, RP11-108M9.5, SLC27A3, TGFBR3L, SRRM3, BRF2, CMSS1, CCR10, NQO2, TMEM120A,
SCARA5, P3H3, SNHG32, TAFA5, PLPP7, JOSD2, STOML2, JMJD4, PYGM, RPS27, EBF4, TMEM204, EEF2KMT, AC012314.1, AC012314.2, AC012314.3, AC012314.4, AC012314.5, AC012314.6, RP11-196G11.1, ANKRD13B, LRPAP1, RRAS, SEC61B, RPL35,
RPL32, NTMT1, GYPC, MRPL11, CRYAB, NRXN2, NLE1, ULK4, CYB561A3, ARFRP1, ROR2, OLFML3, ASPHD1, NPM3, GARNL3, PLEKHA4, NXT1, AP2A1, SYNGR1, UROD, CXCL13, IL15, ABHD1, RAB34, COX4I2,
CCS, NT5C3B, VPS16, HOXA10, PC, ELANE, SLC15A3, ZNF34, AVPI1, LY6E, ENHO, LAMC3, MYC, TIMP1, NR1D1, ASIP, SNX21, RTN2, CCDC28B, MED27, IFITM2, FUOM, ASMTL, RP11-36C20.1, ITGB1BP1,
RPH3AL, TRMT61A, RPL35A, REM1, CYP21A2, MRPS18C, NKD2, CUEDC2, RFTN1, DCTN3, CDC42EP2, PRAF2, GRHPR, SLC38A5, SAMD11, SMOX, MYG1, EFS, IFI35, TREH, RNH1, RBMX2, DDX28, NOP16, TCEANC2,
MRPL36, THPO, YIF1A, INAFM1, GLIPR2, IP6K3, IFITM1, DOLK, HPSE2, STRA6, ATP6V1E2, MTX1, RPL7AP8, ATOX1, RPS12, FAHD2B, DYRK4, HCFC1R1, DEF8, LSP1, C1R, TMEM35B, ZNF581, RPL24P4, RNF25,
GLB1L2, GPR153, FBLN7, RPP25L, SNAP47, BCAS3, COPZ2, CHCHD10, PTH1R, HILPDA, SLC45A1, ERCC1, C20orf141, STX10, POLR1F, PCBP3, TMEM59L, NME1, IFITM3, CNPY4, ALKBH2, B3GAT3, PRG4, EMILIN2, ISG15

Transcription factor: ZBTB16 (zinc finger and BTB domain containing 16)
